Organism: Homo sapiens
Source: Enrichr library lncHUB lncRNA Co-Expression
Set type: genes whose expression correlates most with the named gene across public RNA-seq samples
Resource: https://amp.pharm.mssm.edu/lnchub/

Genes (100):
PSG4, LYPD1, SIGLEC6, CDKL4, ITFG2, ZNF384, NTN3, TOX, TAS2R14, AP4M1, DCP1B, RERE, XAGE3, PSG2, ZNF526, FAM90A1, TEDC2, MSI1, RNPS1, TMEM225, OR56A5, ZIC5, PSG11, OR6P1, LRRTM1,
CSTL1, SLC35G4, WT1, CATSPER3, OR3A2, ZNF574, LAIR2, TRAF7, KRT18, COPS6, OR9Q1, ZIC2, RBFOX1, ZNF679, SPSB3, PSG3, SIAH3, GRAMD2A, IRF2BP1, TAF6, MLST8, FBXO21, C10orf53, OR1L3, CIC,
OR10G6, ZIC4, OR52L1, LIMS4, TAAR5, LBHD2, NKX6-1, PSG6, FBXL14, FBXO46, EFCAB8, DEFB107A, PTMS, TXNRD1, OR4L1, CCND2, PSG7, UBOX5, OR7D2, ATN1, SFT2D3, TSC2, FABP4, ART4, MROH2B,
IMPG2, OR4K2, XAGE2, CLDN6, CTPS1, PSG1, DMWD, PTGS1, CALR3, GPR39, PSG5, EYA4, PROP1, DEFB107B, SOX12, FZD10, TGIF2, ACR, BCAM, KRT8, LIMS3, DRD4, FGFRL1, NPIPB7, MDK

Gene list: LINC02164
